# Klippel-Feil syndrome 1

Organism: Rattus norvegicus
Source: Rat Genome Database disease ontology annotations
Evidence codes: ISO sequence orthology

A Klippel-Feil syndrome that has material basis in heterozygous mutation in the GDF6 gene on chromosome 8q22.

Genes annotated directly (1):
- Gdf6 (growth differentiation factor 6): ISO from OMIM; ISO from ClinVar PMID:18425797

Identifier: DOID:0080589
Synonyms: KFS1; Klippel-Feil syndrome 1, autosomal dominant; Klippel-Feil syndrome 1, dominant type
Parent terms: is a autosomal dominant disease; is a Klippel-Feil syndrome
